GO term: nucleotide-excision repair, DNA damage recognition
Species: Sus scrofa
Database: Gene Ontology annotations
Description: The identification of lesions in DNA, such as pyrimidine-dimers, intrastrand cross-links, and bulky adducts. The wide range of substrate specificity suggests the repair complex recognizes distortions in the DNA helix.
Identifier: GO:0000715
Parent terms: is a chromosome organization; part of nucleotide-excision repair
Aspect: biological process
Evidence codes: IBA biological aspect of ancestor

Genes annotated directly (1):
- XPA (XPA, DNA damage recognition and repair factor): involved in, IBA
